Eukaryota: Organisms with membrane bound nuclues and organelles
Homo sapiens, Enrichr library HomoloGene

Set type: genes grouped by the oldest clade in which they have homologs
Resource: http://www.ncbi.nlm.nih.gov/homologene

Genes (2484):
ESYT2 RPL18 RRP36 DCAF13 TMEM165 MT-CO1 SRD5A1 ARCN1 KYAT3 RFC5 PDHA1 TPT1 PPA1 NDC80 HMBS PPAN MSH3 RPL21 PTGR3 DHX8 AGMAT PPP2R1B DDX47 IDNK COG8
ETFB POLRMT CIAO3 ENTPD1 PEX2 NMD3 TATDN3 PTPA TTC13 FNTA EIF4A2 ALDH18A1 RAD51B NHLRC2 RPS6 ATP5F1D SPCS3 ZDHHC18 MCM8 DDX55 ARIH2 TMEM184A PGM1 TXN XRCC6
PPIC NOP9 CAPZA1 RPS5 OSBPL5 ZDHHC14 NMT1 CDC6 GDAP1 CTSK SNRNP40 DIMT1 EED HIBADH ENDOV OTUD6B UFD1 CHD4 PECR CDC23 SUPT5H CTSB ERLIN2 NLE1 EFTUD2
NUDT21 TANGO2 GSPT1 TASP1 RDH12 ME2 RELCH FARSB NSA2 RBM17 TAMM41 MOGS GLDC STT3A DNAJC17 COPS3 RSL24D1 UFL1 SSRP1 POLR2C FDXR DKC1 RAB18 C9orf78 SLC25A24
WARS2 ARFRP1 SND1 CCNC HYOU1 AGO3 SPATA20 NOL6 ACTR5 CDC73 CUL3 RPA1 DDX39B COX11 HSCB COP1 MGAT2 IMMP2L CDK19 EPRS1 PSMA5 TACO1 PPCDC H2AC13 SLC22A5
SLC25A11 BTAF1 PSMB1 MRPS7 PSMD8 PKM DDX3X PDCD5 SAE1 NCAPD3 ATP10A ERH ATP6V0A1 HSDL1 NDUFAF5 CERK TRAPPC5 RAB2B MCTP2 PRKAB1 UCP3 ECD PDIA4 CYB5B SLC35E3
CFAP20 MOV10 PLCD3 SGPL1 PHGDH GPD2 APRT PSMD14 TPTE2 UBAC2 SLC25A27 NFYB SPTLC2 SLC25A31 STUB1 PFKFB4 SFT2D1 METAP1D PARK7 HSPA1L PPAT SAR1A AFG2B MAK FPGS
PDXP ENOPH1 TM9SF4 PAK1IP1 CDK5RAP3 TXNL1 SKIC8 H3C1 RRM1 MDH1 RPL22 PRKAB2 COQ5 RPL8 XPOT SLC50A1 CHMP2A HK2 HSPA2 MAN1A1 DHRS4 AGXT SLC29A4 KPNA1 MTFMT
AP1S2 MAP2K2 DAGLB SLC35E1 ALG9 DCAF11 CSNK1E CYB5D2 SCYL1 DRG2 ARL8B WDR12 UBE2J2 DLST MECR GRWD1 QNG1 ARMC7 RPL12 TOMM40 EMC2 ABCC3 UTP4 PARN D2HGDH
ME3 PSMB6 ERMP1 RANBP1 DBR1 IDE HDHD3 PRXL2C PPP1CA HMGCLL1 WDR48 WDR5B PHB1 NOL10 RPS7 DTYMK UFC1 PGM5 CPNE1 NAA16 SOD1 VPS8 POLE LAP3 HAO1
PPOX APEH QTRT1 SRR CCT7 IMPDH1 YPEL3 TCP1 KIN TAF10 ACOT8 AQP4 BECN1 TOP1 UBE2T ERCC2 SPTLC1 PRPF18 COPG2 EIF2D NARS2 MCM9 UPF1 PSMD4 UPB1
TCEA1 NEK3 MCM4 POLR2D IARS2 POTEE EHD3 IVD WDR89 CNNM2 SLC25A23 EIF2A SLC9D1 CHFR SLC35H1 PIN1 SLC11A1 ATG5 SLC8B1 TNPO1 RAD51C UBE2E3 DPAGT1 WHR1 RRP12
PEX3 ADSS1 RNASEH2A CIAPIN1 B3GALT2 EIF3F PRPF4 SELENBP1 UBE2M EIF3C CYP3A7 ABRACL EIF1B DDX5 SHOC2 MINDY3 SLC37A1 ACTR3B PLCD4 COG3 UBE2K SLC30A3 SLC13A2 LIPT2 GRHPR
FAH YRDC CHD2 OSGEPL1 ACAD10 CA7 ABCB10 ARPC4 IDI1 UBXN2B SLC25A17 UBR7 MCM5 HSD17B8 MAEA SLC9A8 ALG2 DMC1 ACACA PES1 RBX1 RRS1 PABPC4 YJU2B NUDC
NSFL1C GNB1L RPL4 SBNO1 OGDH ARMC8 DDX11 NOP58 ENTPD8 MKRN2 SLC35B2 PDS5A ELOVL5 COG7 UTP18 CCZ1 TOP2B DHPS HSPA9 TRAPPC6B DTD1 ANXA4 DHCR7 RPL11 TRAPPC2
XPO1 PIGC NAA40 SEC61G G6PD DLAT IFRD1 SLC35B3 PTRH1 GTPBP3 PPP1R7 CLCN6 DIS3L2 MEAK7 RBBP5 CNOT10 MARS2 HDDC2 CYB5A IPO11 VPS26C POLD1 LYPLA2 HSPA8 SNUPN
NAA11 GALE KDELR2 DECR2 RNASET2 CDC42 NCSTN KLHDC4 GTF2H4 POLR2J RAC3 CAMK2A DEGS2 ACO1 RPL35 LRRC40 CAMKMT MAF1 ACTL6A ACY1 UBE2D2 NSDHL THOC3 WDTC1 FARSA
G3BP2 SHMT1 ADPRM ARPC3 LRRD1 CDS2 PRPS1 GANAB ORC6 ATP6V1B2 CYP1A2 ADH5 LPCAT2 RBM8A DNMT1 GUF1 DET1 NAA20 CYP3A7-CYP3A51P DUS2 FGGY SHMT2 OGG1 TBCB GTF2A2
WDR55 SNRPD2 LCMT1 AP3M2 DPYS SLC7A1 TMT1A PAPSS2 ATG10 SCPEP1 RAB8A POLR2I HADH SPPL3 ENTPD7 GOT2 METTL18 MAK16 TRMT11 TMEM62 YPEL2 SRPK1 CDC5L SERINC1 CHD1L
FZR1 SMYD3 SLC39A7 ABCF3 EIF3K SNRPD1 VPS33A PHOSPHO2 HGH1 CDS1 EXOSC5 NACA2 ALG14 USP12 NOP56 ATG7 CHMP5 CYP26B1 PABPN1 RPL24 PPT1 BOP1 XAB2 AIFM2 ASRGL1
DDX49 ARL8A WIPI2 WASHC4 BTF3 CNOT7 YIPF1 APMAP DESI2 TSG101 IDH3B SLC26A5 ERCC3 EIF3M STK38 IRAK4 CCS H4C14 SNRNP25 TAF13 PISD PDCD11 HMGCR IARS1 DHRS7
NME3 HIBCH CARM1 DLD HIRA TREH BCAT1 MIP ABCE1 CALML3 CSTF1 TMEM115 DHX37 ATP2B2 PDXK RPF1 POGLUT1 WDR45B NPEPPS ERGIC3 KPNB1 IDH2 DHX38 ABCC2 CAT
RUVBL2 ZDHHC17 BCAT2 LSG1 SULT1E1 NUBPL EDEM1 RNF170 MAPK3 SYVN1 CHMP3 DUSP19 DDX54 METTL25B ZGPAT RFC2 CHID1 NCBP2 UBQLN2 SLC12A5 PSMD3 URM1 HEMK2 MRPL13 TAF5
TM9SF3 COG1 CBR1 SRP72 ATP5F1C LDHD KPNA6 RPL19 USP15 SNRPB2 MTO1 PDF SPNS3 ZNG1A DDOST TUBA3C USP46 CTSV MIPEP DGUOK RPS8 GBA2 TSNAX KCNH7 KTI12
RPS3 PMPCB THOC2 UBA3 RPL17 RAB7A PRKAG1 ARPC1B TKFC ABHD13 PCMT1 PSAT1 PDIA3 PDIA6 COG6 CSNK1A1L XPO7 MED7 RIDA OSBP2 TRIT1 SFT2D2 SENP8 SERPINC1 LSM5
TRAPPC3 RAB2A HHIPL2 SLC25A26 MAPRE1 ACP5 MLH1 RPS6KB1 ATP13A1 SPPL2A CDIPT PLCG2 DDX56 PGD MDH2 PPTC7 SLC15A1 SMARCAL1 RPS27 RBM22 ARL2 EHHADH ANXA13 TRIP12 NSUN6
FARS2 KARS1 RNF14 OSBP EEF1G ALDH1A1 RPL23 PPIL3 ZPR1 GGT1 FAR1 TADA2A ALOX5 NCKAP1 GABARAPL1 SDHB DCAF7 MTREX HERC4 ABCG2 CERS2 KIF4B PFAS TBCE PTRH2
ADK NENF PXMP2 DNA2 EXTL2 MSRB3 PSMD6 ARL1 DNAJC25 WRN FCF1 SDHA SERPINB4 SLC15A2 ADAT1 ATP8A2 GEN1 ACSL1 TRMT1 TRAPPC4 LONP2 PPP2R5E CYP2U1 ACOT13 EXOSC6
MCMBP LANCL2 FKBP4 HSPA5 AAR2 ECH1 MAT2A PGP SLC35D3 H4C1 PSMB4 PSMC2 OLA1 AASDHPPT COX6B1 TMEM41B ETNK2 NUDT7 CHMP6 CTSS PSMD13 AAMP GAA VTI1A GRIN1
CLPP ATP6V1A MICU1 CYP4A22 HEATR1 HEXA DCAF8 ACAT1 INTS9 DNPEP PPP2CB APIP ZMYND15 DCK IMP3 LSM3 PDPK1 NOP14 NDUFAF7 DAD1 UBE2D4 MAPK14 TRAPPC11 CSNK1D RHBDD1
GLB1 DNM1L TMBIM4 PSMA2 SRP54 RACK1 UBE2C SLC4A3 PIGN AGXT2 DIS3 VPS52 APEX2 SLC25A44 GMPPA SEC11C AKR1C1 DRG1 CPNE3 PGLS RPL5 PRMT6 FDX2 GALM MAPK11
ABCF2 ORC5 CLPB RUSF1 BCO2 DDX50 ALAD ATAD1 DNAJC9 DHRS12 ABCB5 ATP6V0C PABPC1 OSTC IFI30 MGRN1 ACCS QTRT2 ACBD6 COPS8 ENY2 ATP6V1F H3C15 ABHD4 SLC25A39
GRIK4 PPIH TMBIM6 NOMO1 YIPF6 PPP2R5A ISY1-RAB43 SQLE ATP5F1B MAP3K11 STX16 ASCC1 KCNH1 HSP90AB1 AATF RPL36A NIP7 SMOX ACAA1 SLC7A3 RPL10L VPS35L CPVL AAAS PLPBP
TYW1 IPO9 B3GALT5 WDR83 EIF3D UBE2S DPH7 TM9SF1 TARS1 SLC15A4 DDX41 PSMG2 KIFC1 AGO2 ARFGEF2 SLC25A42 GID8 DDI2 TFIP11 PGAM1 RPL31 RPL27A ABCB1 WARS1 PSMA6
SDF2 ANAPC2 CCT8 CCZ1B VPS28 TUBB4A PEF1 TRAPPC1 AK2 RIC1 TMEM120B PIGW SLC38A3 PRDX6 RAD54L DUOX2 NOL9 ORC4 OTC AP1B1 ACP7 NDUFS7 PYGM NRDC NDUFS4
LSM7 RNGTT H3C12 ACOXL MSH4 GTF2H3 AMD1 UBA52 ALG1 GET4 CCT3 AK8 MMP7 YTHDC2 PTGES2 CLP1 STK16 PIGV EVI5 DUSP12 EXOC1 IPO7 TSR3 LSM8 SCD5
RPL37A YPEL5 POTEF BABAM2 MEMO1 STXBP1 PPP2R3C PPP2R2D ULK4 PSMD9 GCAT SYF2 DDB1 SLC35D1 RAD23B NDRG3 MPC2 NSUN2 MOCOS HEXB USP27X COMTD1 ANKK1 IAH1 METAP2
UBE2V2 CHORDC1 NOX1 SLC30A4 MPI COX15 TMCO1 SNRNP35 STX6 PGGT1B ATP7B SLC2A13 SLC44A2 PSMA8 NAXE YIPF5 SEC13 SEC61A2 TOP3A HAGH CETN1 PGM3 SMU1 CYBB SPAST
ATP2B1 UBE2V1 KDSR CREG2 DPP7 RPL18A ARFGAP2 ABCB7 DDX19A MSH6 MPV17 CMBL BYSL GTF2H1 PAPOLG KDM1A PLPP5 TLCD4 TPI1 NUP85 ZNF622 TSR1 ATAD3B RAC2 SCO1
HMGCS1 PITRM1 RPL32 PRDX5 TYMS TPRKB PIR TIMM17B GTF2H2 RAB21 GALK2 CASD1 RRP8 YARS1 OSGEP FAF2 WDR26 EIF4E1B B3GALT1 MPC1 MRI1 COQ3 CDK5RAP1 FAM50A ALG12
MACROD2 SPPL2B ZNG1B ACTA2 EIF3B TCF25 WDR75 TBC1D13 SVOP HLTF RPL30 COG5 DUS1L MRPS12 HK1 CSE1L CSNK1A1 STX5 EIF2B2 FA2H DDX21 CHMP4B ATP7A NIPAL4 IDH1
KATNB1 CCDC22 SF3B2 POLR2L MSH5 ABCD3 PIGS GFM1 PPID YPEL4 TK1 RRP9 AP4E1 CANX DHDDS ZDHHC20 PYROXD2 RBBP4 MBTPS1 PNCK CIAO1 GPN1 SLC25A32 GGH AHSA1
COQ2 STX1A PEPD WDR43 JMJD4 ACAP3 NIPA2 CENPV HDAC1 PCYT1B PNO1 ERCC4 GET3 TUBA8 DYM MTHFSD CAB39L GPAT4 CBR4 SLC25A40 AURKC ABCC1 MRTO4 TATDN1 ASAH2
GPS1 ALG6 SLC35F5 JOSD1 DUOX1 GOT1 UBE2H CZIB CAP1 SMC6 MTHFS COQ6 SLC4A2 ELP2 RPL14 TP53I3 RAN RAD50 CDKAL1 BZW2 CMPK1 PPP4R3A CNOT9 PSMB2 PLAA
PRIM2 RPL7 ZRANB3 XRCC3 SLC2A8 EXOC6B ELAC2 PCYT2 PRODH2 WNK4 TUBGCP4 PRDX2 CSNK2A3 VPS4B MON1B PUS7 SLC35F1 BRIX1 EIF2B1 LARS2 AASS EMC1 ESD MPDU1 AGA
DNAJB5 PRPF8 NDUFA9 TUBGCP2 GLT8D1 ALDH3A2 BUD31 MTG2 RPS23 ORMDL2 HDHD5 GUK1 CLTC PIGT PPP2CA POLR1A HMGCL MGLL NAE1 TRRAP KAT8 RTEL1 RFC3 POLR1B PPIP5K2
ICMT CDC45 CDK2 MOB1A H2AZ1 POLR3H GHDC RIOK1 UNC93A GTPBP4 ACER3 GINS2 FNTB PSMC6 ANAPC10 HACL1 EDEM2 METTL6 CYB561 SAR1B COG4 ENGASE DPM2 RBL1 ENTPD6
MRE11 IGHMBP2 DOLPP1 MCCC2 NUP93 KRR1 BUB3 DNAJA4 KATNA1 ACTB CYP26C1 AGPAT5 TRMT6 XPO5 EMG1 FHIT MED6 RPS12 ANAPC11 PANK4 ACOT9 SRM UBB EEF1AKMT1 YARS2
COQ10A PRMT7 SUPT6H NSUN5 CTPS1 CAMK1D RPAP3 ACSS2 CYP1A1 GTF2B NDUFS8 RPS18 POLR2B PTPN20 RABGGTB EIF2S1 AKR1E2 H4C8 UBE2N POLR3B RTN4IP1 MRPL11 SNRPA IDH3G RPS19
UBTD2 PPIF EXOSC9 PLPP4 EEF1B2 ALDH6A1 CEPT1 NFS1 TBCC PTDSS2 TRMT112 CPS1 STX18 ATG4A MLYCD SRPRA ALG3 NFXL1 NT5C2 RNF123 ARF3 COASY RPS11 VMP1 COPZ1
UTP25 RAB3GAP2 UROD BRCC3 MLST8 CHML LUC7L3 PPM1K FTSJ1 GPN2 GDPGP1 SLC2A3 CELF5 UBTD1 AGPAT3 PBLD DBT ABCC4 UCHL5 PPP2R5D VPS18 LGMN PGK1 ATP23 CTSF
ITPK1 ETHE1 SEC24A DDX42 TRDMT1 EIPR1 CYP51A1 RPTOR EIF3G DDB2 MAPK7 AQP2 ZNF511 RPS28 CCT4 UBLCP1 TPK1 ELP4 MMP9 NAXD CHKB SLC11A2 SMARCA5 RCC2 ESCO2
GPT UCP2 PIGK ATIC PREPL AQP9 SLC25A3 RAD23A NDUFV2 MAT1A PYGL ADIPOR2 PDHB NFU1 DHCR24 SMC1A TXNL4B RPL27 EXOSC7 GOSR1 PTBP1 ETFDH CARNMT1 SNF8 CCNH
COPB2 PPM1L PPME1 TXNDC9 STIP1 PITHD1 SARS2 VCP RABEPK RPS24 SEC61A1 HSPBP1 MUTYH STRAP PWP1 DCLRE1B BUD23 CPSF1 SBDS UBA5 DUSP4 BCAS2 ORC2 SORD PDCD4
CDC20 CUL4B MYO5C PPP2R1A GPD1L DDX23 VARS1 SLC25A37 GPX4 LIAS EXOSC1 GINS1 DHX29 GPN3 PLS3 HSP90B1 RPF2 LSM2 EMC4 WRNIP1 DDX31 SLC66A1 AFG3L2 DDX59 HDAC2
SNRNP200 HSD17B4 EIF3L LCLAT1 SLC25A20 KATNAL2 AKR1C2 LDHA YWHAE METTL5 ABHD3 RNF167 GINS4 RCHY1 UNC50 CIAO2B PRPF3 VPS39 SF3B6 SEL1L UBA2 CALR PARP1 MGST3 XPR1
CLUH PSMA3 SMC4 DTWD2 GNAT3 TAT DDX6 ASNSD1 NME1 HSPE1 CYP4X1 PFKFB2 CPSF3 COPS4 LIPF ALG5 PAPOLA EMC3 KDM8 UTP6 STAG1 SELENOO CTNNBL1 IPMK UBC
SMARCA2 ERCC1 KLHDC3 VPS54 MSTO1 PCYOX1 ARFGEF1 CTSD PPP1CC UBE2W DPM1 POLR2F DPH2 AP1S3 GLRX3 FN3KRP UPF2 LMBRD2 DDX28 UXT AP2A2 SC5D SUPV3L1 DGKE MYO5A
ZNHIT2 THOP1 SUCLG1 YKT6 MT-ND1 RETSAT ALDH5A1 ABHD18 HSD17B12 NUTF2 NDUFV1 GSTZ1 AK6 ADH4 RPS20 PHB2 TOP3B CCDC93 NAGLU SLC35A5 PRPF40A NADSYN1 ACOX3 ESS2 CWC27
U2AF2 CALM2 TUBG1 CYP4F22 GOLT1B PSMA1 ZW10 LIG4 DGKG PRIM1 AP3S2 ASS1 ANKIB1 RPA2 TBXAS1 PTRHD1 CPSF2 SRPRB SLC25A16 AGO4 EIF2B3 PREP USP10 UNG EFL1
MAN2B1 POLR3A ING3 OAT SCAMP2 CWF19L1 UBL5 HLCS POLE2 SLC32A1 CHAF1B RBKS MND1 NUDT15 NDUFS2 SEC23A ETNPPL SEC23B UQCRFS1 RANGRF EMC8 RRM2B ACTA1 RPL35A LDAH
LIG1 PRMT1 RPL15 TMED10 MSH2 BCO1 POLR2A ALDH7A1 PRPF19 MTHFR QPRT CDC40 RPS13 H2AC20 PEX7 NTPCR CACYBP PIGU PPP6C ADI1 COPS6 CBS PEX12 MAN2A2 RPS16
EXOC2 ATP6V1E1 TRIP13 METTL22 COPA USP39 PRCP SDR42E1 CACTIN PUSL1 PRELID3B EIF2B5 PLS1 ALG11 CYP17A1 AK1 ACTG1 FAHD1 IBA57 INTS11 PGAP3 AKR1B10 XRCC5 PLD3 KYAT1
PTPMT1 DYNLL2 MUL1 PSMD1 AUH PSMD11 WDR76 JMJD7 SLC37A2 ME1 EIF3I SMC5 ORC3 APH1A LSM1 COPB1 EXOC5 SF3B3 RPL10A MRPL3 NTAQ1 AQR PCNA SART3 SIAH1
BUB1B FAABTP DCAKD GABARAPL2 ABCG4 TRAPPC13 MAPRE3 E2F5 DNAJC11 POLR2E ZMPSTE24 RBM39 MTMR2 CNOT11 NIFK MAD2L1 LOC102724560 PSEN2 TUBB MRPL20 RIOK2 PKLR AURKA GPHRB DOCK7
NOC3L MBOAT2 SLC23A2 MOCS3 SF3B5 CSNK2B IPPK RUVBL1 CTNS CSTF3 WRAP53 SPNS1 ACTR2 HARS1 UBE2A RMND5A MCTP1 TBL1XR1 ISYNA1 ARHGDIA DARS2 RPL26 RPS15A CRBN HSPA4
CDC50A PIK3C3 ANAPC7 VPS41 GPHRA ADAT2 DHX16 ENPP3 ADRM1 GUCD1 GTF3C3 CLIC2 HSPA1B SAMHD1 RAD51D XPNPEP1 SIRT4 API5 SLC10A2 USB1 CRIPT ATP8B4 LTA4H ZFAND6 DNAJC13
TBL3 NECAP2 VAC14 POLL XPO4 COG2 SLC40A1 PGK2 FKBP2 UQCRC2 CSNK2A2 DNAJC2 FDFT1 MINPP1 SF3A3 DNAJB11 SEC11A TAFAZZIN TBC1D2 ACSL4 DAPK2 SELENOF NAT9 GPI KCNAB1
SUGT1 HSPA1A NDRG2 ITPA SAMM50 ACSL3 MT-CYB ASL ACCSL UGGT1 HSD11B1L RNFT2 MEPCE ABCG8 RAB10 B3GAT2 NHP2 ERO1A NCBP1 UTP15 ASF1A GFUS CLCN7 PPWD1 MAP2K1
HSPD1 CTPS2 RPSA NOC4L NUDT6 XYLB DPP9 TSN HGSNAT AMPD2 RABL3 SNRPD3 SPO11 RAB11B HKDC1 AP2M1 NUB1 EIF4A3 HDAC3 ANO10 POLD2 DHODH EXOSC3 CSNK2A1 KCTD9
DR1 SKP1 GART PCID2 CNOT1 AHCY DENND6A IMMP1L IPO5 NDUFAF6 CCNA2 EPHX2 SIRT6 ABCB4 PLCH2 WRAP73 SNW1 CLIC1 AARS1 CYP46A1 PMM2 SSU72 GCSH MRPL58 SDR39U1
NUDT22 GALK1 NAA35 DDX52 TGDS RPLP0 FECH TUB USP14 ATP2B3 DDX46 ABCG1 EAPP MTRF1 GCDH NT5DC2 OGT ACOX1 MPST NOTUM GLUL CCDC47 MTHFD1 IMP4 WDR3
POLR2G QARS ACTC1 PLRG1 CAMK1 CLK2 SLC2A12 ACSL5 PSMD12 RAB1A UCHL3 USP22 SRP19 RAB8B UTP11 SCAI SLC35E4 GSK3B PPIE RPL13 ATP6V1B1 POLR1C HHIPL1 TIPRL SACM1L
DDX39A NAT10 MYG1 CWC15 ATP5F1A INTS3 CCNB2 PDCD6IP WASHC5 RPS27A RAD51 PLCG1 UGDH MGAM RPS14 UMPS ECPAS GPR107 RAB5IF RNF13 PSMC5 MARCHF6 PUM3 PA2G4 SLC7A2
RAE1 PSMC1 NOC2L TRMT13 STOML2 AP4B1 RPS26 GNL2 AP4M1 LSS SLC4A4 NIT2 METTL13 SSX2IP CHKA SARS1 COQ9 MOCS2 KDELR1 SURF1 RPL9 MELK DAAM1 RBM19 VPS29
SAP18 DMAP1 RPS10-NUDT3 ENTPD5 PDSS1 ZDHHC15 RPIA CARS1 STX7 PDCD2 MAT2B DNAJC19 CAPZB RPS15 EXOC7 SLC26A2 ALKBH6 TRMT61A MRPL4 MIOX CS RFK AP4S1 SEC31B ZMYM1
METTL23 VPS11 TMEM205 RPL3 PI4KA DNAJC7 RAB5A WDR46 ANAPC5 RPL6 POLR3C SLC39A2 RFC4 YIF1B ABHD17A FRA10AC1 ANAPC1 SF3B1 TBCD EIF2S3 TRABD SLU7 UXS1 ATP6V0B MCAT
RWDD1 TTLL12 ABHD1 PNPT1 SERAC1 PPP2R5C TDP1 DNAJB12 H2AC21 MFSD12 HFM1 H2AZ2 CYP4F8 COPE CHMP2B MBTPS2 SUOX PIGL PEDS1-UBE2V1 FANCL GBF1 VAMP7 NAPRT ENPP1 GLO1
WDR11 TPP2 AASDH PHYHD1 VPS26A MYO5B H2AX VBP1 FAR2 MCM3 CCT6A CTSL APEX1 FXN ALG8 MAPK1 VPS50 EHD1 RPL37 RAD17 TRPT1 NUBP1 HPSE LCP1 SLC47A2
BCL2L2-PABPN1 SLC35B1 KPNA5 PDK3 NME1-NME2 PPIB RCL1 CLPTM1 CCT5 VCPKMT SYS1 MCCC1 RMC1 TBL2 AQP1 RPS17 GPT2 GCN1 SLC36A3 SLC25A29 DNAJB13 PIGB SCFD1 GRIK2 HSD17B14
GAPDHS NPC1 UFM1 RAC1 PRSS16 PRKAA1 NVL MAN1B1 PSMA4 GDI2 TIAL1 HSP90AA1 MOB1B SNU13 EIF3A GSR H2BC9 PPP3R1 IDH3A TMEM184C DDX18 WDR53 OPLAH DCTD SOD2
WDR1 GATB CHIT1 CYFIP2 COPS7B ELP3 UAP1 UTP23 CERKL NOSIP EIF3H TUFM MDP1 EIF4E GARS1 SLC26A6 GLUD1 ADCK1 ELP1 OGFOD2 RAB6A PHAF1 ACTG2 SPOUT1 SPOP
TXNRD1 PDCL3 PSMC4 MTRF1L LYPLA1 AP5Z1 DHX36 EIF5AL1 ISCU GPATCH11 ACTR6 TUBB2A CYC1 POLA2 LARS1 REXO2 NT5C3B AP1M1 SLC17A7 INPP5B NUP98 RPS4X CDC123 LCTL EIF1AX
GLA PSEN1 TP53RK SCFD2 SMG9 CHTF18 NGDN DCLRE1A ETFA TTC5 CKAP5 METTL1 SMC2 TXNL4A CETN2 VIL1 CCT2 COQ4 ATP6V1H ELOF1 NDUFS3 SNRPA1 SLC23A1 RFT1 NTMT1
WDR82 TMEM53 TRAPPC2L NUP205 PIGM PALD1 DXO PRKAA2 PEX6 MCM7 HACD2 AKR1A1 ATP2B4 ATG3 PEX10 GAPDH TTC1 EARS2 EEF2 NOMO2 SET PDCD2L CALM1 RER1 NUP155
CYP1B1 HAT1 SEC22B ETF1 PFDN6 ABCC10 MSRA MED31 BCKDHB PUS10 FH ADIPOR1 METTL15 STK38L ISCA2 ALG10 CALM3 PSMB5 MAPDA PSMB3 LSM6 GLOD4 SKIC2 PPIA DDX51
NEMF ACTR8 ALDH1B1 EIF6 PPP4C BDH2 MX1 RABGEF1 AFG1L PPIL2 ALDOA SRSF1 PPM1F GMDS TVP23A CYP4F12 LOC102724594 VPS53 POLA1 MT-CO3 ACSF3 RHOT1 YIF1A ALDH3A1 KIF4A
H4C5 NDUFA2 FAM91A1 HACD1 DDX3Y EXOSC2 FBL ATG16L1 RDH11 TBC1D22B GID4 NCAPD2 SUPT16H ACAP2 PYCR3 MTARC2 CCNA1 CERS5 PRPF39 NFX1 ATAD3A SLC47A1 ABCA1 GNB1 ESYT1
HPD CARS2 FBP2 PSMB7 ELMOD2 HDAC11 USP4 SLC35E2B NAGA PFDN5 CDK7 UBE4B GRIA4 AMMECR1 PPM1G CFL2 MGAT1 PPIL1 RPS21 FANCD2 ILKAP PSMD2 PLCD1 ISCA1 FIGNL1
CERS6 EIF3E YPEL1 USP7 PRMT5 TUBGCP3 RPE TM7SF2 EIF2B4 TMEM222 NDUFA13 ACLY GPCPD1 PRPF31 NAP1L1 BMS1 CRNKL1 PSPH ATP6V1D NCLN AKR1C4 POLR2H ST13 RRN3 RECQL
PSMC3 TNNI3K DSCC1 CTSH TNPO3 THG1L TBP CRYM PSMD7 PITPNC1 RPN2 SLC38A4 MAGOHB CCDC124 RHOT2 DPH5 TALDO1 ABHD17B TIMM17A PTGR1 DPH1 MT-CO2 ALDH2 EEF1A1 RPL38
UBE2I PPCS FCSK EXOSC4 NTAN1 AIFM3 PLEKHA8 ABCF1 AP1G1 PLD1 LONP1 GMPPB UBA1 DGAT1 CNOT8 BRAP MRS2 ARMC6 CYP26A1 VPS25 HINT2 NOM1 ATP6V1E2 OXSM OSBPL3
ABCC5 ZFAND2A PIPOX MFAP1 PSMC3IP DENR FDPS WDR70 RPS2 PRPF6 DDC NAALAD2 ODC1 WDR36 PIP5K1B TUBB2B TYW2 PHOSPHO1 PHF5A CCNB1 RARS1 DCAF8L2 NOMO3 SERINC3 EBP
ATP6V1C1 SMARCD1 COQ8B DHX35 MVD ABHD17C SRP68 DCTPP1 PARP2 UBE2D3 SPOPL MVK UCKL1 CTSA DNAJC15 GDAP2 PLA2G15 SLC30A2 RPN1 ZDHHC9 DNAJB4 GLYR1 H4C3 ARL5A DARS1
AP2S1 ESYT3 EIF4A1 DHDH DNAJA3 VPS16 NIT1 ATP2A1 ATP6V0D1 QRSL1 THAP4 CTR9 HARBI1 CDC16 PFDN2 GSK3A TRAPPC12 EDF1 ELOC CHAC2 H4C16 TMEM147 WDR5 PUDP FEN1
XDH PIK3R4 EEF1AKMT2 WWOX ARIH1 GFPT2 GRPEL1 UBE2D1 CCDC25 ASCC3 IRAK1 TRMU TUBA3D TBPL2 ATP6V0A4 LRRC57 POTEI U2AF1 TUBA1C ZMAT2 ARPC2 U2SURP NDOR1 DOHH EXOSC8
XPNPEP3 HM13 SRSF9 WDHD1 RRM2 MARS1 PPP2R3B PMPCA ATPAF2 GNPNAT1 NRDE2 BCKDHA DCUN1D2 MTIF2 NOVA1 TECR GBE1 PPP1CB CDC27 PPP2R3A MAD2L2 SLC30A9 DUS3L POR NDUFS1
DNAJA2 RPS9 DERL2 HGD CPOX CAB39 METAP1 ZFAND5 HAO2 YOD1 HINT1 ZDHHC2 SPG21 DNAJB1 IPO4 PPP5C H4C9 EYA1 USP5 GSS H3C6 COPS5 ZDHHC6 IMPA1 SUCLA2
ENO1 FBXO3 NME2 MTOR XRN2 TRAPPC8 ERCC8 VPS45 RAB11A ATP5PO DHX15 TUBB4B CYB561A3 NME5 PPIL4 PABPC1L PUS1 GDI1 P4HB FBXL13 VPS35 PIGA SMC3 SCCPDH AVIL
AMT HEBP2 SLC25A19 ABITRAM TRMT5 UBE2G1 GIMAP4 MCM2 CIAO2A
